# GO0045019 negative regulation of nitric oxide biosynthetic process

Organism: Mus musculus
Source: miEAA, miRWalk GO mature

microRNAs (8):
- mmu-miR-103-3p
- mmu-miR-19b-3p
- mmu-miR-340-5p
- mmu-miR-466l-3p
- mmu-miR-107-3p
- mmu-miR-17-5p
- mmu-miR-301b-3p
- mmu-miR-297a-5p
